Organism: Caenorhabditis elegans
Source: WormEnrichr library GO Biological Process 2018
Set type: genes annotated to a Gene Ontology biological process

Genes (27):
- npp-8 (Nucleoporin Nup133/Nup155-like C-terminal domain-containing protein;Nucleoporin Nup133/Nup155-like N-terminal domain-containing protein;Nucleoporin_N domain-containing protein)
- ran-4 (putative nuclear transport factor 2)
- C37C3.12 (Pituitary tumor-transforming gene 1 protein-interacting protein)
- npp-10 (Nuclear pore complex protein Nup98)
- npp-15 (Nuclear pore complex protein 15)
- lpin-1 (LNS2/PITP domain-containing protein)
- npp-7 (RanBP2-type domain-containing protein)
- ima-1 (Importin subunit alpha-1)
- npp-2 (Nuclear pore complex protein Nup85)
- npp-6 (NUP160 middle TPR domain-containing protein)
- npp-5 (Nuclear pore complex protein 5)
- nxt-1 (NTF2-related export protein)
- xpo-2 (Exportin-2;Exportin-2 C-terminal domain-containing protein)
- npp-4 (Nucleoporin p58/p45)
- ima-3 (Importin subunit alpha-3)
- lin-56 (Protein lin-56)
- npp-11 (Nsp1_C domain-containing protein)
- sma-6 (Serine/threonine-protein kinase receptor sma-6)
- T16G12.6 (Exportin-T)
- ldb-1 (LIM domain-binding protein 1;LIM interaction domain-containing protein)
- npp-13 (Nuclear pore protein)
- npp-14 (Nuclear pore complex protein 14)
- ima-2 (Importin subunit alpha-2)
- ran-1 (GTP-binding nuclear protein ran-1)
- npp-20 (Protein SEC13 homolog)
- tsr-1 (Xpo1 domain-containing protein)
- npp-3 (Nuclear Pore complex Protein)

Set: protein localization to nucleus (GO:0034504)
